GO term: methylglyoxal biosynthetic process
Species: Homo sapiens
Database: Gene Ontology annotations
Description: The chemical reactions and pathways resulting in the formation of methylglyoxal, CH3-CO-CHO, the aldehyde of pyruvic acid.
Identifier: GO:0019242
Synonyms: methylglyoxal anabolism; methylglyoxal biosynthesis; methylglyoxal formation; methylglyoxal synthesis
Parent terms: is a methylglyoxal metabolic process; is a ketone biosynthetic process; is a aldehyde biosynthetic process
Aspect: biological process
Evidence codes: ISS sequence or structural similarity

Genes annotated directly (1):
- TPI1 (triosephosphate isomerase 1): involved in, ISS
